superoxide dismutase activity
Candida tropicalis MYA-3404, Gene Ontology annotations

Catalysis of the reaction: 2 superoxide + 2 H+ = O2 + H2O2.

Identifier: GO:0004784
Synonyms: superoxide:superoxide oxidoreductase activity
Parent terms: is a antioxidant activity; is a oxidoreductase activity, acting on superoxide radicals as acceptor
Aspect: molecular function
Evidence codes: IEA electronic annotation

Genes annotated directly: enables, IEA (4):
CTRG_02366, CTRG_01132, SOD2, CTRG_06027
